# cdc25

Organism: Homo sapiens
Source: Harmonizome dataset GeneRIF Biological Term Annotations
Set type: biological term
Association: gene-biological term associations from literature-supported statements describing functions of genes
Measurement: association by literature curation

Genes (15):
CDK1, PEG3, CDC14B, SOS1, CDC25C, MIR503, CDC25A, CCNB1, CDC25B, HRAS, RAF1, RASGRF1, PIM1, MARK3, CDC14A
